cell trailing edge
Gallus gallus, Gene Ontology annotations

The area of a motile cell opposite to the direction of movement.

Identifier: GO:0031254
Synonyms: back of cell; trailing edge
Parent terms: is a cellular anatomical structure
Child terms with annotated genes: uropod (5)
Aspect: cellular component
Evidence codes: IEA electronic annotation

Genes annotated directly (1):
- PRICKLE1 (prickle planar cell polarity protein 1): is active in, IEA

Further genes annotated to more specific terms (5):
- BST1 (bone marrow stromal cell antigen 1)
- PIP5K1B (phosphatidylinositol-4-phosphate 5-kinase type 1 beta)
- MSN (moesin)
- PSTPIP1 (proline-serine-threonine phosphatase interacting protein 1)
- MYH9 (myosin, heavy chain 9, non-muscle)
